trans-Golgi network
Mus musculus, Gene Ontology annotations

The network of interconnected tubular and cisternal structures located within the Golgi apparatus on the side distal to the endoplasmic reticulum, from which secretory vesicles emerge. The trans-Golgi network is important in the later stages of protein secretion where it is thought to play a key role in the sorting and targeting of secreted proteins to the correct destination.

Identifier: GO:0005802
Synonyms: TGN; trans Golgi network
Parent terms: is a Golgi apparatus subcompartment
Child terms with annotated genes: trans-Golgi network membrane (65)
Aspect: cellular component
Evidence codes: IBA biological aspect of ancestor; IDA direct assay; IEA electronic annotation; IMP mutant phenotype; ISO sequence orthology; ISS sequence or structural similarity; NAS non-traceable author statement; TAS traceable author statement

Genes annotated directly (85):
- Ap1m2 (adaptor protein complex AP-1, mu 2 subunit): is active in, IBA | located in, TAS PMID:9714600; IEA
- Rab14 (RAB14, member RAS oncogene family): located in, IEA
- Ap3b2 (adaptor-related protein complex 3, beta 2 subunit): is active in, IBA | located in, TAS PMID:9714600; IEA
- Chac1 (ChaC, cation transport regulator 1): located in, IDA PMID:22445366
- Nmnat2 (nicotinamide nucleotide adenylyltransferase 2): located in, IDA PMID:20943658
- Igf2r (insulin-like growth factor 2 receptor): is active in, IBA | located in, ISO; IEA
- Golph3l (golgi phosphoprotein 3-like): is active in, IBA | located in, ISS
- Elapor1 (endosome-lysosome associated apoptosis and autophagy regulator 1): colocalizes with, IBA; ISO
- Yipf6 (Yip1 domain family, member 6): is active in, IBA | located in, IDA PMID:22802641; IEA; ISO
- Lrrk2 (leucine-rich repeat kinase 2): located in, IDA PMID:17341485; IDA PMID:24510904
- Ap1g2 (adaptor protein complex AP-1, gamma 2 subunit): located in, TAS PMID:9714600
- Slc35b2 (solute carrier family 35, member B2): is active in, IDA PMID:20011239
- Ap1m1 (adaptor-related protein complex AP-1, mu subunit 1): is active in, IBA | located in, TAS PMID:9714600; IEA
- Syt11 (synaptotagmin XI): located in, IDA PMID:28686317
- Fer1l6 (fer-1 like family member 6): located in, ISS; IEA
- Slc24a5 (solute carrier family 24, member 5): is active in, IBA | located in, IEA; ISO PMID:18166528
- Slc35b3 (solute carrier family 35, member B3): is active in, IDA PMID:20011239
- Golga1 (golgin A1): is active in, ISO | located in, IDA PMID:18827011; IDA PMID:24239381; IDA PMID:27435297; IEA; 1 more | part of, IEA
- Ap1b1 (adaptor protein complex AP-1, beta 1 subunit): is active in, IBA | located in, TAS PMID:9714600
- Arl1 (ADP-ribosylation factor-like 1): located in, ISS; ISO | part of, IEA
- Prkd1 (protein kinase D1): is active in, ISO | located in, IDA PMID:11239398; IEA; ISO
- Bace1 (beta-site APP cleaving enzyme 1): is active in, IBA | located in, IDA PMID:19074428; IEA; ISO
- Vps54 (VPS54 GARP complex subunit): located in, ISS; IEA; ISO; ISO PMID:25799061
- Sorl1 (sortilin-related receptor, LDLR class A repeats-containing): is active in, ISO | located in, ISS; IEA; ISO
- Ap1g1 (adaptor protein complex AP-1, gamma 1 subunit): located in, IDA PMID:10444069; IDA (part of neuron) PMID:16621800; IDA PMID:17341485; TAS PMID:9714600; 1 more
- Cln3 (CLN3 lysosomal/endosomal transmembrane protein, battenin): located in, IDA PMID:24227717; ISS; IEA; ISO
- Tpst2 (protein-tyrosine sulfotransferase 2): is active in, IDA PMID:3121635; ISO PMID:16859706 | located in, IEA
- Ap3s1 (adaptor-related protein complex 3, sigma 1 subunit): located in, TAS PMID:9714600; IEA
- Flna (filamin, alpha): located in, IDA PMID:9412467
- Ap3d1 (adaptor-related protein complex 3, delta 1 subunit): located in, TAS PMID:9714600
- Clip3 (CAP-GLY domain containing linker protein 3): located in, IDA PMID:19139280
- Rab31 (RAB31, member RAS oncogene family): located in, ISO; IEA
- Grn (granulin): located in, IDA PMID:27789271
- Tgoln2 (trans-golgi network protein 2): is active in, IBA | located in, IDA PMID:20943658; ISO; ISO PMID:23386608
- Gh (growth hormone): located in, IDA (part of embryo) PMID:9144201
- Atp7a (ATPase, copper transporting, alpha polypeptide): is active in, IBA | located in, IDA (part of fibroblast) PMID:10332039; IDA (part of fibroblast) PMID:12488345; IDA PMID:16371425; IDA (part of CNS neuron (sensu Vertebrata); part of hippocampus) PMID:17003121; 2 more
- Vps53 (VPS53 GARP complex subunit): located in, ISO PMID:25799061
- Vps51 (VPS51 GARP complex subunit): located in, IEA; ISO PMID:25799061
- Vamp2 (vesicle-associated membrane protein 2): located in, IDA PMID:18827011
- Pcsk1n (proprotein convertase subtilisin/kexin type 1 inhibitor): located in, IDA PMID:10632593
- Ap3b1 (adaptor-related protein complex 3, beta 1 subunit): is active in, IBA | located in, TAS PMID:9714600; IEA
- Rab29 (RAB29, member RAS oncogene family): is active in, IBA | located in, IEA; ISS; ISO
- Scoc (short coiled-coil protein): colocalizes with, IBA; ISO
- Ap3s2 (adaptor-related protein complex 3, sigma 2 subunit): located in, TAS PMID:9714600; IEA
- Ap4e1 (adaptor-related protein complex AP-4, epsilon 1): located in, NAS PMID:10436028; TAS PMID:9714600; IEA
- Ap4s1 (adaptor-related protein complex AP-4, sigma 1): located in, NAS PMID:10436028; TAS PMID:9714600
- Vamp5 (vesicle-associated membrane protein 5): located in, ISO; IEA
- Nbea (neurobeachin): located in, IDA PMID:11102458; IEA
- Atp7b (ATPase, copper transporting, beta polypeptide): colocalizes with, IEA; ISO | is active in, IBA | located in, IDA (part of glandular secretory epithelial cell; part of mammary gland epithelium) PMID:11085952; ISO; IEA
- Syt17 (synaptotagmin XVII): located in, IDA PMID:11716773
- Fut9 (fucosyltransferase 9): is active in, ISO PMID:18395013 | located in, ISS; IEA; ISO
- Relch (RAB11 binding and LisH domain, coiled-coil and HEAT repeat containing): is active in, IBA | located in, IEA; ISS; ISO
- Ttpal (tocopherol (alpha) transfer protein-like): located in, IEA
- Cnst (consortin, connexin sorting protein): is active in, IBA | located in, IEA; ISS; ISO
- Rab32 (RAB32, member RAS oncogene family): is active in, IBA | located in, IEA
- AU040320 (expressed sequence AU040320): located in, IDA (part of spermatocyte) PMID:29991750; IDA (part of spermatid) PMID:29991750
- Plekha8 (pleckstrin homology domain containing A8): is active in, IDA PMID:23913272 | located in, ISS; IEA; ISO
- Ap4m1 (adaptor-related protein complex AP-4, mu 1): is active in, IBA | located in, NAS PMID:10436028; TAS PMID:9714600; ISS; IEA; 1 more | part of, ISS
- Ap1s1 (adaptor protein complex AP-1, sigma 1): located in, NAS PMID:2040623
- Cltb (clathrin light chain B): located in, IDA (part of pigmented ciliary epithelial cell; part of pigmented retinal epithelium) PMID:20427320
- Gga1 (golgi associated, gamma adaptin ear containing, ARF binding protein 1): is active in, IBA | located in, IEA
- Cimap3 (ciliary microtubule associated protein 3): located in, IDA PMID:20643351
- Tjap1 (tight junction associated protein 1): is active in, IBA | located in, IDA PMID:22841714
- Tgoln1 (trans-golgi network protein): is active in, IBA | located in, IDA PMID:12488345; IDA PMID:21187406; IDA PMID:22841714; IDA PMID:27655914; 2 more
- Becn1 (beclin 1, autophagy related): located in, IDA PMID:12372286; ISO; IEA
- Tpst1 (protein-tyrosine sulfotransferase 1): is active in, IDA PMID:3121635; ISO PMID:16859706 | located in, IEA
- Atg9b (autophagy related 9B): part of, ISS
- Prepl (prolyl endopeptidase-like): colocalizes with, IMP PMID:23321636
- Plod3 (procollagen-lysine, 2-oxoglutarate 5-dioxygenase 3): located in, IDA PMID:27435297
- Ap4b1 (adaptor-related protein complex AP-4, beta 1): is active in, IBA | located in, IDA PMID:10436028; NAS PMID:10436028; TAS PMID:9714600; IEA; 1 more
- Vamp4 (vesicle-associated membrane protein 4): is active in, IBA | located in, IDA PMID:12682051; IEA
- Lrba (LPS-responsive beige-like anchor): located in, IDA PMID:11254716; IEA
- Parp12 (poly (ADP-ribose) polymerase family, member 12): is active in, IEA; ISO
- Tmem45b (transmembrane protein 45b): located in, IDA PMID:36322717
- Smpd4 (sphingomyelin phosphodiesterase 4): located in, ISO; ISS PMID:16517606
- Gba1 (glucosylceramidase beta 1): located in, IDA PMID:27789271
- Rab11a (RAB11A, member RAS oncogene family): located in, IEA; ISO PMID:15229288
- Stx6 (syntaxin 6): located in, IDA PMID:17003038; IDA (part of CNS neuron (sensu Vertebrata); part of hippocampus) PMID:17003121; ISO
- Furin (furin, paired basic amino acid cleaving enzyme): is active in, IDA PMID:7499343; IBA | located in, IEA; ISO
- Snap25 (synaptosomal-associated protein 25): located in, IDA PMID:18827011
- Atg9a (autophagy related 9A): located in, ISO; IEA; ISO PMID:23093945 | part of, ISS
- Rab38 (RAB38, member RAS oncogene family): is active in, IBA | located in, IEA
- Lap3 (leucine aminopeptidase 3): located in, IEA; ISO PMID:19474315
- B4galt5 (UDP-Gal:betaGlcNAc beta 1,4-galactosyltransferase, polypeptide 5): located in, IEA
- Stx4a (syntaxin 4A (placental)): located in, IDA PMID:18827011

Genes annotated directly: located in, ISS; ISO (8):
Myo18a Rab10 Wdr11 Clasp2 Slc9a7 Pik3c2a Otof Dnaaf6rt

Genes annotated directly: located in, ISO (29):
Adam10 Aqp2 Arf1 Atxn2 Bet1l Bicd1 Bsn Cdh1 Cpd Crhr1 Cttn Dnaaf6 Dnm2 Fut7 Gpr108 Ift88 Lamp2 Mlana Ntsr2 Nucb1 Pam Pclo Pcsk1 Rab6a Rbfox1
Rgs20 Slc11a2 Tgfb2 Vamp7

Genes annotated directly: is active in, IBA (29):
Ap2b1, Atp8b3, Arl5c, Yipf4, Ap3m1, Pcsk7, Chst5, Pcsk4, Ccdc186, Pi4k2b, Yipf5, Atp8b1, Atp8a1, Bace2, Pi4k2a, Atp8b5, M6pr, Arl5a, Dop1a, Atp8b2, Atp8b4, Sys1, Atp8a2, Yipf7, Ap3m2,
Trappc6b, Trappc6a, Trappc9, Arl5b

Genes annotated directly: located in, IEA; ISO (22):
Osbpl11, Osbpl9, Rac1, Stx8, Wipi1, Tas2r118, Chid1, Postn, Slc2a4, Mme, Ocrl, Tgfbi, Stx16, Gcnt1, Ca4, Golt1a, Wls, Rab21, Osbpl10, Arfrp1, Gbf1, Cby1

Genes annotated directly: located in, ISS; IEA; ISO (22):
- Atp2c1 (ATPase, Ca++-sequestering)
- Azin2 (antizyme inhibitor 2)
- Coro7 (coronin 7)
- Dpy30 (dpy-30, histone methyltransferase complex regulatory subunit)
- Eipr1 (EARP complex and GARP complex interacting protein 1)
- Fut4 (fucosyltransferase 4)
- Gorab (golgin, RAB6-interacting)
- Gper1 (G protein-coupled estrogen receptor 1)
- Hook2 (hook microtubule tethering protein 2)
- Inpp5k (inositol polyphosphate 5-phosphatase K)
- Optn (optineurin)
- Osbp (oxysterol binding protein)
- Plpp3 (phospholipid phosphatase 3)
- Rab13 (RAB13, member RAS oncogene family)
- Rab7b (RAB7B, member RAS oncogene family)
- Scamp1 (secretory carrier membrane protein 1)
- Slc39a9 (solute carrier family 39 (zinc transporter), member 9)
- Snx32 (sorting nexin 32)
- Snx9 (sorting nexin 9)
- Tmem230 (transmembrane protein 230)
- Yipf1 (Yip1 domain family, member 1)
- Yipf2 (Yip1 domain family, member 2)

Genes annotated directly: is active in, IBA | located in, ISO (11):
- Arap1 (ArfGAP with RhoGAP domain, ankyrin repeat and PH domain 1)
- Atp9b (ATPase, class II, type 9B)
- Chst4 (carbohydrate sulfotransferase 4)
- Dennd5a (DENN domain containing 5A)
- Ms4a6b (membrane-spanning 4-domains, subfamily A, member 6B)
- Ms4a6c (membrane-spanning 4-domains, subfamily A, member 6C)
- Ms4a6d (membrane-spanning 4-domains, subfamily A, member 6D)
- Ms4a7 (membrane-spanning 4-domains, subfamily A, member 7)
- Pcsk5 (proprotein convertase subtilisin/kexin type 5)
- Phaf1 (phagosome assembly factor 1)
- Pheta2 (PH domain containing endocytic trafficking adaptor 2)

Genes annotated directly: is active in, IBA | located in, ISS; IEA; ISO (10):
Birc6, Ccdc91, Fam91a1, Gcc2, Gsap, Klhl20, Marchf4, Marchf9, Rab30, Tbc1d23

Genes annotated directly: is active in, IBA | located in, IEA; ISO (6):
Gga3 Pheta1 Chst2 Atp9a Gga2 5730455P16Rik

Genes annotated directly: is active in, IBA | located in, ISS; ISO; IEA (5):
- Arfgef1 (ARF guanine nucleotide exchange factor 1)
- Arfgef2 (ARF guanine nucleotide exchange factor 2)
- Clvs1 (clavesin 1)
- Clvs2 (clavesin 2)
- Golph3 (golgi phosphoprotein 3)

Shown not to apply (3):
- Pacsin1 (protein kinase C and casein kinase substrate in neurons 1): located in, IDA PMID:11082044
- Pacsin2 (protein kinase C and casein kinase substrate in neurons 2): located in, IDA PMID:11082044
- Pacsin3 (protein kinase C and casein kinase substrate in neurons 3): located in, IDA PMID:11082044

Complexes and other annotated entities (1):
- AP-4 Adaptor complex: located in, NAS PMID:10436028

Further genes annotated to more specific terms (49):
- Aftph (aftiphilin)
- Ap1s2 (adaptor-related protein complex 1, sigma 2 subunit)
- Ap1s3 (adaptor-related protein complex AP-1, sigma 3)
- Arfip1 (ARF interacting protein 1)
- Arfip2 (ARF interacting protein 2)
- Asap1 (ArfGAP with SH3 domain, ankyrin repeat and PH domain1)
- Atp2c2 (ATPase, Ca++ transporting, type 2C, member 2)
- Baiap3 (BAI1-associated protein 3)
- Bok (BCL2-related ovarian killer)
- Bpnt2 (3'(2'), 5'-bisphosphate nucleotidase 2)
- Cabp7 (calcium binding protein 7)
- Caln1 (calneuron 1)
- Cd2ap (CD2-associated protein)
- Cerk (ceramide kinase)
- Clba1 (clathrin binding box of aftiphilin containing 1)
- Cptp (ceramide-1-phosphate transfer protein)
- Cracr2a (calcium release activated channel regulator 2A)
- Fcmr (Fc fragment of IgM receptor)
- Gnas (GNAS complex locus)
- Hid1 (HID1 domain containing)
- Kif13a (kinesin family member 13A)
- Lgr5 (leucine rich repeat containing G protein coupled receptor 5)
- Llgl1 (LLGL1 scribble cell polarity complex component)
- Marchf1 (membrane associated ring-CH-type finger 1)
- Mmp24 (matrix metallopeptidase 24)
- Myo1b (myosin IB)
- Ndst1 (N-deacetylase/N-sulfotransferase (heparan glucosaminyl) 1)
- Nlrp3 (NLR family, pyrin domain containing 3)
- Nsg1 (neuron specific gene family member 1)
- Nsg2 (neuron specific gene family member 2)
- Pi4kb (phosphatidylinositol 4-kinase beta)
- Pick1 (protein interacting with C kinase 1)
- Pld4 (phospholipase D family member 4)
- Rab11fip3 (RAB11 family interacting protein 3 (class II))
- Scamp2 (secretory carrier membrane protein 2)
- Scamp3 (secretory carrier membrane protein 3)
- Scamp4 (secretory carrier membrane protein 4)
- Scamp5 (secretory carrier membrane protein 5)
- Slc30a5 (solute carrier family 30 (zinc transporter), member 5)
- Slc30a6 (solute carrier family 30 (zinc transporter), member 6)
- Slc66a2 (solute carrier family 66 member 2)
- Slc9a8 (solute carrier family 9 (sodium/hydrogen exchanger), member 8)
- St3gal1 (ST3 beta-galactoside alpha-2,3-sialyltransferase 1)
- Sting1 (stimulator of interferon response cGAMP interactor 1)
- Stx11 (syntaxin 11)
- Tepsin (TEPSIN, adaptor related protein complex 4 accessory protein)
- Tmem165 (transmembrane protein 165)
- Tmem79 (transmembrane protein 79)
- Vps13b (vacuolar protein sorting 13B)
